Single upper central incisor
Homo sapiens, Enrichr library Rare Diseases AutoRIF ARCHS4 Predictions

Set type: genes associated with a disease
Resource: https://amp.pharm.mssm.edu/geneshot/

Genes (200):
A1BG, AADAC, ABCB11, ABCB4, ABCC6, ABCG5, ABCG8, ACACB, ACOT12, ACOX2, ACSM2A, ACSM2B, ACSM5, ADH1A, ADH1B, ADH1C, ADH4, ADH6, AFM, AGXT, AGXT2, AKR1C4, ALB, ALDH1L1, ALDH4A1,
ALDH8A1, AMBP, AMDHD1, ANG, ANGPTL3, AOX1, APCS, APOA5, APOC1, APOC2, APOC3, APOC4-APOC2, APOF, APOH, ARG1, ASGR2, BAAT, BHMT, BHMT2, BTN1A1, C2, C3P1, C4A, C4B, C4BPA,
C5, C6, C8A, C8B, C9, CA6, CES1, CFHR1, CFHR2, CFHR3, CFHR4, CFHR5, CHRDL2, CIDEA, CPB2, CPN2, CSN1S1, CSN1S2AP, CSN2, CSN3, CYB5A, CYP1A2, CYP2A6, CYP2B6, CYP2C8,
CYP2C9, CYP2D6, CYP2E1, CYP3A5, CYP4A11, CYP4A22, CYP4F2, CYP8B1, DMGDH, DPYS, EHHADH, ELF5, F11, F12, F13B, F2, F7, F9, FCN2, FGA, FGB, FGG, FGL1, FMO3, FTCD,
G6PC1, GBP7, GCKR, GHR, GJB1, GLYAT, GLYATL1, GLYCTK, GNMT, GPAM, GYS2, HAO1, HAO2, HGD, HGFAC, HPD, HPN, HPR, HPX, HRG, HSD17B13, HSD17B6, IGFALS, INHBC, ITIH1,
ITIH3, ITIH4, KLKB1, KNG1, LALBA, LPA, LRG1, MASP2, MAT1A, MBL2, MLXIPL, MST1, MTND4P20, NAT2, NR1I2, OIT3, ORM1, ORM2, OTC, PAH, PC, PCK1, PCSK6, PGLYRP2, PIPOX,
PLG, PLGLB2, PON1, PON3, PROC, PRODH2, RBP4, RDH16, RGN, RP11-35N6.6, RP4-608O15.3, RP5-966M1.6, SAA2, SAA2-SAA4, SAA4, SARDH, SDS, SEC16B, SERPINA1, SERPINA10, SERPINA4, SERPINC1, SERPINF2, SHMT1, SLC10A1,
SLC13A5, SLC22A1, SLC22A7, SLC25A47, SLC27A5, SLC28A1, SLC2A2, SLC38A3, SLCO1B1, TAT, TDO2, TFR2, TMPRSS6, TSKU, TTPA, UGT1A1, UGT1A3, UGT1A4, UGT2B15, UGT2B4, UGT2B7, UPB1, UROC1, VTN, XDH
